ZNF283 (zinc finger protein 283)
Homo sapiens, ChEA3 tissue library, retina

Content: genes co-expressed with the factor in samples of this tissue

Co-expressed genes (300):
ZNF264, ZNF546, ZNF221, ZNF573, ZNF568, ZNF570, ZNF566, ZNF439, ZNF226, ZNF8, ZNF529, ZNF814, ZFP14, ZNF490, ZNF780A, BCLAF3, ZNF431, PIAS2, ZNF626, TANGO6, ZNF709, ZNF81, ZNF527, ZNF284, ZNF43,
PIK3C3, STXBP4, LRIG2, CRLF3, ZNF543, ZNF714, ZNF587, ZFP30, ZNF441, ZNF430, ZNF347, ZNF426, ZNF829, GAN, ZNF790, ARL17B, ZNF562, ZNF585A, ZNF506, SLX4IP, ZNF236, ZNF611, ABCA5, ZNF677, ZNF100,
ZNF224, ZNF557, ZNF667, ZBTB25, ZNF813, CTD-2554C21.2, IRGQ, ZNF726, SOCS7, ZNF493, RPS6KA6, ZNF121, CSPG4P12, CEP76, BRWD1, ZNF548, ZNF567, ZNF66, EFCAB13, NDUFAF5, ZNF555, ZNF585B, ZNF440, ZNF850, ZNF101,
PTGR3, ZNF70, ZNF766, ZNF492, MACROD2, AIMP1P1, ZNF780B, WDR89, CCDC144BP, SMAD2, ZNF234, RP3-449O17.1, SMG1P7, ZNF417, ZNF225, ZNF280D, LINS1, CTD-2026D20.3, SHPK, FAM227A, SLC1A6, ALG10B, RYR3, ZNF681, MTND2P40,
PEX26, RPL31P60, ZNF442, ZNF717, FER, ZFP82, GJA6P, ZNF765, ARL17A, ANKEF1, TMEM170A, MCPH1, ZNF891, LINC02210, ZNF793, HEMK2, RP11-252A24.2, SLC25A16, RP11-454F8.2, MPV17L, ZNF28, AGO3, SMYD4, CLPS, WNK3,
ZNF429, ZNF674, ZNF383, BCAS3, GFOD2, ZNF418, RP11-58H15.3, TIGD1, B4GALNT2, AP000347.2, IRAK1BP1, INPP5B, ZNF460, SCRG1, LL22NC03-80A10.11, RINL, POLR2J3, ZNF157, UBR1, RP11-163O19.10, FAM217B, RP11-848G14.5, ZNF542P, MTCO2P27, ZNF554,
RP11-1023L17.2, MTND4LP17, TAF8, UGGT2, VPS13B, RPS6KA5, BMS1P12, MTND6P20, ZNF346, ZNF578, HLA-DPB2, SGSM1, EFCAB6, FAR2P4, ZNF525, ZNF649, MTND1P14, CCDC144CP, RP11-54I5.1, ZNF160, MED9, NUTM1, MGA, ZNF286B, USP41P,
ZNF559, FGGY, ZNF788P, ALG13, OR5A1, RP3-454G6.2, BPIFA4P, IFT38, EFCAB11, C17orf75, PRR30, AC005086.2, ZNF396, TRIM4, SPACA3, ZNF724, SCGB2A2, NAPG, DUOX1, PDE12, PRDM5, ZNF791, ZDHHC15, MKRN5P, RP11-124L9.2,
ZNF69, HYCC2, MTCO1P28, ZBTB8B, MTCO1P48, TSEN2, RP11-583F2.1, ZNF285, MTND4P2, ZNF90, RP11-358N4.6, ZNF665, PARD6B, RALGAPA2, RP11-345F18.1, SNX29P2, RP11-98P2.1, TFIP11, FEM1A, ZNF230, WWOX, ZNF587B, CCL28, RP11-823P9.3, GHRHR,
COL6A4P1, MTND2P33, UNC80, PXMP4, GOLGA6L2, GRM7, TPTE2, ZNF136, DENND2C, TRAPPC3L, IGHVII-30-43, ACTR3B, RP11-536C10.13, ZNF841, BPI, RP11-432M8.5, C15orf40, NTRK3, ZNF382, CD300LD, OR10K2, TREML2, TLR7, ZC3H12B, ZNF345,
HNRNPA3P4, MEOX2, GS1-124K5.2, BMS1P1, TMEM266, OR52W1, ASPA, MCM9, POLR2J2, RP11-294C11.8, AGO2, OR1L8, RP11-98J23.1, MCM8, SCAND2P, RPS29P13, PUS7L, DGKB, SSX2B, COLEC10, AL353898.1, ZNF701, BMP2KL, CHIA, CTD-2132H18.5,
NEXMIF, TMEM105, ZNF253, EYA3, MYCBPAP, AC024560.3, ZNF235, RPL23AP82, MFAP3, FBXL20, KLRK1, C1orf105, GPR34, AMN1, ZNF558, CTB-23I7.1, AGBL1, FNTA, TARM1, NPAP1P2, VN2R3P, ZNF699, UHRF2P1, TRPC2, OR5I1
